Organism: Homo sapiens
Source: Harmonizome dataset Phosphosite Textmining Biological Term Annotations
Set type: biological term
Association: protein-biological term associations by occurrence of biological term in abstracts of publications describing phosphosite on protein
Measurement: association by text-mining

Genes (56):
ATP1A1, CAMK2A, CDKN1C, IRAK1, PTK2B, PPP1R12A, DUSP16, NUMBL, PLA2G4A, OPRD1, KCNK18, POU2AF1, STMN1, BCL10, LCK, ETS1, MYL12B, RPS6KB1, KCNB1, MARK2, NFATC2, NFATC1, ACACA, MAPK14, SRC,
CD28, PTK2, PNPLA8, ABI1, CAMK2D, IKZF1, AKT1, NUMB, PLCB3, NOS3, IRS1, MYH9, PDPK1, CAMK1, MAP3K5, KCNN4, RPS6KA4, MAPK3, PRKCQ, CAMK1D, CD3G, VIM, CREB1, S100A9, MAPK8,
PRKAA1, NFKBIA, MAPK1, NOX5, SMAD2, PLN

Gene set: ionomycin
A very long-chain fatty acid that is docosa-10,16-dienoic acid which is substituted by methyl groups at positions 4, 6, 8, 12, 14, 18 and 20, by hydroxy groups at positions 11, 19 and 21, and by a (2',5-dimethyloctahydro-2,2'-bifuran-5-yl)ethanol group at position 21. An ionophore produced by Streptomyces conglobatus, it is used in research to raise the intracellular level of Ca(2+) and as a research tool to understand Ca(2+) transport across biological membranes. (Chemical Entities of Biological Interest Ontology, CHEBI_63954)
